ZNF641 (zinc finger protein 641)
Homo sapiens, ChEA3 tissue library, lung

Content: genes co-expressed with the factor in samples of this tissue

Co-expressed genes (300):
CCDC163, RP11-248J23.5, ZNF90P1, SEC31B, PIAS1, NKTR, KCTD9P4, TTBK2, RP5-1068B5.1, RP11-416L21.1, RP11-819M15.2, OR7E39P, PROX2, RP11-758N13.3, OR7E43P, MSI2, SPIN2A, SLC7A13, PFKFB1, CLDN22, RPS24P6, MTND4P6, EPM2AIP1, SSH2, RP11-82H13.2,
MDM4, PRMT8, CDKL5, RPS24P8, RPL21P104, BTBD18, ARID1B, DAPL1, CEP170P1, DNAAF9, LDHBP1, MASP2, HSPD1P7, ZNF154, SMARCE1P2, ZNF548, RP11-234N17.1, BHMT, ZMYND8, RP11-244F12.1, EIF2S2P5, RP13-585F24.1, GAPDHP47, CHRNB4, CFLAR,
TVP23A, TRIM68, MARF1, ZNF521, EXPH5, ITSN2, SMARCA2, RP11-274B21.2, FRG1KP, MYO3B, RUFY3, CCDC88B, SAMHD1, CYP4V2, RP11-507E23.1, DNAJC19P9, N4BP2L2, CARD8, SLC22A9, MTMR10, DOCK8, CLEC7A, RP3-393P12.1, RPL12P17, RPL12P2,
LHCGR, SLC9B1, ZBTB37, RAB5A, SENP6, EPHA10, TRANK1, GOLGA8N, SPRING1, EVL, PLEKHM1P1, RASSF2, SPATA13, DDX17, NAIP, CIITA, LARP4B, ABCA6, RP11-26H16.1, KCTD9P2, PLEKHA1, CELF2, CD302, ACACB, TACC1,
ARID4B, TNS1, ABCA8, RP11-52B19.10, PCSK7, EXD1, RPL21P119, PLCB2, TATDN3, TNRC6C, POLM, PDLIM3, RPL12P10, TRIM22, ARHGEF6, PDZD2, NHSL2, WSB1, MYO1F, KRTAP5-4, ADCY7, FBXL20, RP11-69M1.4, CYP17A1, ITM2B,
NFAM1, VSTM4, NCKAP1L, FCHSD2, MEF2A, TTLL3, UBR2, ABI3BP, BNIPL, PPP1R13B, PLXDC2, SHROOM4, EZH1, KCNJ8, FMNL3, CGNL1, CALCOCO1, CDH23, SENP7, NBEAL2, SNX1, SELENOP, QKI, NPNT, RP11-346I3.2,
HERC2P9, HSPD1P2, IQSEC1, LIMD1, PREX2, KCNH6, ANKUB1, BTG2, GARIN2, KATNAL1, SCN3B, PHF11, CMKLR1, DMTF1, CD93, COL6A6, FGD2, RP3-393E18.1, ADH1B, OGA, WASHC4, ZCCHC2, ATXN7, CAPNS2, PARVG,
FRMD8, FMO1, SGK3, SYNRG, RC3H1, ZNF33A, ARHGAP31, BICRAL, CYBB, ZNF662, SUSD6, PLEKHH2, ZNF655, SPG11, UBAP1L, ADGRF5, TRIM14, NPIPB4, CFAP418, PRDM2, ERAP1, HEATR5B, GPR75-ASB3, P2RY14, GBP4,
SKP1P1, ZEB2, FOXN3, LRRFIP1, SYT15, DDX6, KCTD12, RP3-522P13.1, DOCK4, ECHDC2, MPEG1, AKAP13, UBN2, SLC12A6, NPHS1, NPHP3, GIMAP8, CSF2RB, BTN3A3, FRY, ULK2, KCNJ15, XAF1, HSPBAP1, DENND3,
ADA2, RB1, NKD1, RBSN, VPS36, EIF4E3, FGD5, BTN3A1, MSS51, ERG, WNK1, ITIH5, DOCK2, STKLD1, RBL2, KDM7A, SLC15A2, UTRN, STARD9, DGLUCY, TM2D3, CLIC5, FAM8A1, ECM2, MOCS1,
ZNF180, EXOC6, ACE, APOBR, GPRASP1, GAS7, GSAP, RNF144A, GRK3, AFF1, PLXNC1, PTPRE, FGL2, LPAR6, NOTCH4, BRD10, PPP1R12B, RPL21P131, WDFY4, UBL3, HLF, ARHGAP30, PLAGL1, RBM26, RP13-383K5.4,
PDCD7, SAMD9L, IGSF10, DYRK1A, MR1, MYO15B, NDUFB4P11, SYNE3, CD34, CTSO, DAAM2, CTC-454I21.3, PURA, CBX7, AQP4, CYBRD1, DIPK2B, INMT, ITGAL, APOL6, ARGLU1, ZMAT1, RBM6, RBMS1, CASP1
